Organism: Homo sapiens
Source: ChEA3 tissue library, retina
Content: genes co-expressed with the factor in samples of this tissue

Co-expressed genes (300):
RPL7L1P10, SPAG11B, RP11-678L1.1, ENAM, MAGEA10, GFI1B, TTC6, AC009237.4, VENTX, CYP2E1, MZB1, SERTAD4BP, SSX3, HMGB4, ZNF812P, ANKDD1B, AKNAD1, MEIG1, MTATP6P17, MTCO3P39, RBMY2FP, BP-2171C21.2, DEFB116, PRAMEF1, RP11-342M3.2,
WFDC12, C1QTNF9, NPAP1P6, FCRL1, C9orf152, AC099799.1, AC012513.4, FCRL3, OR10J9P, OR5AR1, PGBD4, AC111200.2, FRG2FP, FCRL2, HLA-DQB2, OR11G1P, TAAR4P, DYTN, TRPM6, RP11-29O13.1, OR2T3, RAC1P8, FAM181B, MTND2P12, BCORP1,
PATE2, NOX5, ACOXL, RP11-1003J3.1, RP11-287F9.1, AP000949.1, MTND2P4, ZNF519P3, XCR1, RPS4XP5, PLA2G2D, OR4C45, PGLYRP4, WDR95P, SLC22A9, KRTAP26-1, CHIAP2, ATP5PDP1, CR1L, TPRXL, MTND4P22, USP17L16P, OR2Z1, MTND1P20, FUT1,
RP1-34L19.1, FMO5, MTND4LP12, MTCO1P44, BPY2, BPY2B, BPY2C, SPATA31D4, RP11-1281K21.10, CCNYL3, OR4N2, CH17-164J11.1, CYP2B7P, FAM197Y4, MTCO1P11, GOLGA8R, RP11-1217F2.20, CD1E, RP11-846F4.6, CTB-88F18.2, RBMY2BP, FAM197Y7, MTCO3P10, RP11-646I6.3, AC010091.1,
AFM, GSTA5, ABCC12, LRRC37A9P, RP11-167N24.3, PLA2G2C, LYZL6, PRAMENP, CRACR2A, NANOG, AC004076.7, FLJ42102, PRDM7, BMS1P8, BNIP5, SCN10A, SPTA1, CTC-457E21.4, OR7E99P, NPSR1, H2ACP1, RBMY2OP, RP11-321E2.12, LALBA, SLC7A15P,
KIR2DL3, SULT1C5P, HMGN1P19, RP1-151B14.9, RPS20P1, SLC7A7, OR5AZ1P, PLA2G4F, CTC-250P20.1, UMOD, RP11-47I22.4, ZNF200, POM121L2, UGT2B11, CIMIP5, MTCO2P31, OR4D9, TRGC1, MTCO3P4, BSNDP4, OR9I3P, RP11-638I8.1, RP4-614C10.4, ZNF774, MTND1P10,
C12orf42, PGAM4P2, CSN2, MTND3P19, VN1R70P, ZNF736P3Y, AGGF1P5, IGHV3-30-2, CTC-459F4.7, ADRB3, LILRB1, TMC3, KRTAP3-4P, GOLGA6C, OFD1P1Y, UBTFL10, PDE1B, OR10N1P, GP2, RP11-153I24.5, CCL4, RP11-271K11.5, RP11-286H14.1, IGHV3-16, RP11-12D24.6,
KEL, AP005901.1, MTCO3P24, MTND5P35, GLB1L3, ARHGAP42P5, MTND5P27, IGHV3-37, THAP12P9, CLEC9A, SNRPGP16, IGHVII-51-2, TMCO5B, MOBP, CCN6, TMCO5A, TSPY3, RP11-1037D22.1, MTND4P8, MTND5P24, TDRD15, OR6Y1, ADGRF2P, RP11-639F1.3, OPRM1,
OR9G3P, SLC27A5, OR4A18P, RP11-626K17.5, ADGRF5P1, CA5A, RP11-1072N2.4, AC010980.2, MIA2, RCSD1, PDILT, CD3G, RPL30P1, CFTRP1, EIF4BP4, RP1-305G21.1, OFD1P12Y, ZNF519P1, CFAP107, OR1L1, SLC18A1, OR51G1, OTOP1, AC092646.1, RHBG,
DNAH8, DTHD1, NIFKP4, PACRGL, DIPK2B, OR52Z1, C12orf60, PRSS1, KMO, GIMAP5, MTND5P16, CHP2, TRAV26-1, RP11-386I23.1, UPB1, SRARP, AC027612.3, SPATA2P1, EFCAB3, MTND5P9, SPATA31D2P, ENPP3, EFCAB12, RP11-814E24.1, MARCKSL1P2,
KRTAP13-5P, IGHVII-15-1, OR2L5, NOS2P3, TAMM41, RP11-249L12.1, EPB42, ARPP21, EPS15P1, P2RX7, KIAA2012, TUBBP11, MTCYBP7, ALG14, RP11-15J10.8, FGFR1OP2P1, LHFPL7, MEPE, STK31, OR2M3, FCRLA, FAM197Y2, MTND1P15, AC006262.11, DPPA2P2,
TRAV25, MTND5P3, RP11-629O19.1, RP11-74M13.3, MTND4P16, RP11-468O2.1, LGALS14, PRAMEF19, BMS1P17, ERVFRD-3, CYP4F10P, CYP4A11, IGHV3OR16-11, TNIP3, MTND3P8, AC097463.1, IGHV5-78, MROH2B, PYHIN1, SPN, GSTA12P, CDY5P, CDY9P, IGHV3-42, TTC34

Transcription factor: FOXD4L5 (forkhead box D4 like 5)
